# Infantile Spasm

Organism: Homo sapiens
Source: DisGeNET, all sources
Class: Disease or Syndrome

Score 0.1 to 0.3 (23):
- CDKL5 (cyclin dependent kinase like 5)
- TSC2 (TSC complex subunit 2)
- MTOR (mechanistic target of rapamycin kinase)
- SLC1A4 (solute carrier family 1 member 4)
- STXBP1 (syntaxin binding protein 1)
- WDR45 (WD repeat domain 45)
- ALG13 (ALG13 UDP-N-acetylglucosaminyltransferase subunit)
- KIF1A (kinesin family member 1A)
- CACNA1C (calcium voltage-gated channel subunit alpha1 C)
- DYNC1H1 (dynein cytoplasmic 1 heavy chain 1)
- MLLT1 (MLLT1 super elongation complex subunit)
- POMC (proopiomelanocortin)
- PTEN (phosphatase and tensin homolog)
- SLC35A2 (solute carrier family 35 member A2)
- STX7 (syntaxin 7)
- RALGAPB (Ral GTPase activating protein non-catalytic subunit beta)
- IRF2BPL (interferon regulatory factor 2 binding protein like)
- KDM2B (lysine demethylase 2B)
- TIMM50 (translocase of inner mitochondrial membrane 50)
- NACC1 (nucleus accumbens associated 1)
- AFG2A (AAA ATPase AFG2A)
- ARX (aristaless related homeobox)
- LINC02245 (long independently transcribed non-coding RNA 2245)

Score below 0.1, mostly text-mined (70):
- SCN2A (sodium voltage-gated channel alpha subunit 2)
- MAGI2 (membrane associated guanylate kinase, WW and PDZ domain containing 2)
- CRHR1 (corticotropin releasing hormone receptor 1)
- GABRB3 (gamma-aminobutyric acid type A receptor subunit beta3)
- CRH (corticotropin releasing hormone)
- FOXG1 (forkhead box G1)
- NR3C1 (nuclear receptor subfamily 3 group C member 1)
- HNRNPU (heterogeneous nuclear ribonucleoprotein U)
- HTC2 (hypertrichosis 2 (generalized, congenital))
- KCNJ6 (potassium inwardly rectifying channel subfamily J member 6)
- KCNQ2 (potassium voltage-gated channel subfamily Q member 2)
- MC2R (melanocortin 2 receptor)
- PAFAH1B1 (platelet activating factor acetylhydrolase 1b regulatory subunit 1)
- SCN1A (sodium voltage-gated channel alpha subunit 1)
- SPTAN1 (spectrin alpha, non-erythrocytic 1)
- TSC1 (TSC complex subunit 1)
- ABAT (4-aminobutyrate aminotransferase)
- APC (APC regulator of Wnt signaling pathway)
- BTD (biotinidase)
- C5 (complement C5)
- C5AR1 (complement C5a receptor 1)
- CTNNB1 (catenin beta 1)
- DCX (doublecortin)
- DLX5 (distal-less homeobox 5)
- DNM1 (dynamin 1)
- DPYS (dihydropyrimidinase)
- FBN1 (fibrillin 1)
- GABRA1 (gamma-aminobutyric acid type A receptor subunit alpha1)
- GABRB2 (gamma-aminobutyric acid type A receptor subunit beta2)
- GNB1 (G protein subunit beta 1)
- GRIN1 (glutamate ionotropic receptor NMDA type subunit 1)
- GRIN2A (glutamate ionotropic receptor NMDA type subunit 2A)
- GRIN2B (glutamate ionotropic receptor NMDA type subunit 2B)
- HSD17B4 (hydroxysteroid 17-beta dehydrogenase 4)
- IGF1 (insulin like growth factor 1)
- ITGA2B (integrin subunit alpha 2b)
- MC4R (melanocortin 4 receptor)
- MECP2 (methyl-CpG binding protein 2)
- MEF2C (myocyte enhancer factor 2C)
- MT-ND1 (mitochondrially encoded NADH dehydrogenase 1)
- NDP (norrin cystine knot growth factor NDP)
- NGF (nerve growth factor)
- ABCB1 (ATP binding cassette subfamily B member 1)
- PPP1CB (protein phosphatase 1 catalytic subunit beta)
- ATXN2 (ataxin 2)
- SKI (SKI proto-oncogene)
- SLC6A4 (solute carrier family 6 member 4)
- TCOF1 (treacle ribosome biogenesis factor 1)
- TWIST1 (twist family bHLH transcription factor 1)
- YWHAG (tyrosine 3-monooxygenase/tryptophan 5-monooxygenase activation protein gamma)
- KCNAB2 (potassium voltage-gated channel subfamily A regulatory beta subunit 2)
- CASK (calcium/calmodulin dependent serine protein kinase)
- HDAC4 (histone deacetylase 4)
- AKT3 (AKT serine/threonine kinase 3)
- FARS2 (phenylalanyl-tRNA synthetase 2, mitochondrial)
- SORCS3 (sortilin related VPS10 domain containing receptor 3)
- PLCB1 (phospholipase C beta 1)
- ARC (activity regulated cytoskeleton associated protein)
- PARS2 (prolyl-tRNA synthetase 2, mitochondrial)
- PNPO (pyridoxamine 5'-phosphate oxidase)
- MBD5 (methyl-CpG binding domain protein 5)
- RARS2 (arginyl-tRNA synthetase 2, mitochondrial)
- TBC1D24 (TBC1 domain family member 24)
- ATG10 (autophagy related 10)
- SIK1 (salt inducible kinase 1)
- PIGW (phosphatidylinositol glycan anchor biosynthesis class W)
- WDR62 (WD repeat domain 62)
- CPP (ceruloplasmin pseudogene)
- KPNA7 (karyopherin subunit alpha 7)
- LINC02210-CRHR1 (LINC02210-CRHR1 readthrough)

UMLS: C3887898
